Gene set: oophoritis
Species: Homo sapiens
Database: Harmonizome dataset DISEASES Text-mining Gene-Disease Association Evidence Scores
Set type: disease
Association: gene-disease associations from automated text-mining of biomedical literature
Measurement: association by text-mining

Genes (32):
ZP3, ZP1, ZP2, ZP4, PZP, C8G, IKZF3, NOBOX, CD4, IGLL1, ANGPTL6, TSN, RENBP, SLK, GDF9, AMH, THY1, GYPC, INHA, GALT, HLA-E, GNRH1, H2AC20, H2AC19, H2AC18,
ST8SIA2, IL4, CD79A, HEXA, ACP3, APOLD1, CTSS
